GO term: leukotriene-C4 synthase activity
Species: Sus scrofa
Database: Gene Ontology annotations
Description: Catalysis of the reaction: leukotriene C(4) = glutathione + leukotriene A(4).
Identifier: GO:0004464
Parent terms: is a carbon-sulfur lyase activity
Aspect: molecular function
Evidence codes: IBA biological aspect of ancestor; IEA electronic annotation

Genes annotated directly (4):
- LTC4S (leukotriene C4 synthase): enables, IEA; IBA
- ALOX5AP (arachidonate 5-lipoxygenase activating protein): enables, IBA
- MGST3 (microsomal glutathione S-transferase 3): enables, IEA
- MGST2 (microsomal glutathione S-transferase 2): enables, IEA
